convulsions
Homo sapiens, Harmonizome dataset GeneRIF Biological Term Annotations

Set type: biological term
Association: gene-biological term associations from literature-supported statements describing functions of genes
Measurement: association by literature curation

Genes (10):
- LGI4 (leucine rich repeat LGI family member 4)
- KCNQ2 (potassium voltage-gated channel subfamily Q member 2)
- ATP1A2 (ATPase Na+/K+ transporting subunit alpha 2)
- PRRT2 (proline rich transmembrane protein 2)
- IL1RN (interleukin 1 receptor antagonist)
- IL1B (interleukin 1 beta)
- KCNQ3 (potassium voltage-gated channel subfamily Q member 3)
- SCN1B (sodium voltage-gated channel beta subunit 1)
- SCN1A (sodium voltage-gated channel alpha subunit 1)
- CSNK1G2 (casein kinase 1 gamma 2)
